Disease: autosomal dominant nocturnal frontal lobe epilepsy 1
Species: Rattus norvegicus
Database: Rat Genome Database disease ontology annotations
Description: An autosomal dominant nocturnal frontal lobe epilepsy that has material basis in heterozygous mutation in the CHRNA4 gene on chromosome 20q13.
Identifier: DOID:0060682
Synonyms: ENFL1; epilepsy, nocturnal frontal lobe, 1; epilepsy, nocturnal frontal lobe, type 1
Parent terms: is a autosomal dominant nocturnal frontal lobe epilepsy
Evidence codes: ISO sequence orthology

Genes annotated directly (1):
- Chrna4 (cholinergic receptor nicotinic alpha 4 subunit): ISO from CTD; ISO from ClinVar PMID:10563623 | susceptibility, ISO from OMIM
